Gene set: Norovirus Hu/GII.4/Sydney/NSW0514/2012/AU full_polyprotein 1..1699
Species: Homo sapiens
Database: Enrichr library Virus-Host PPI P-HIPSTer 2020
Set type: human proteins that interact, or are predicted to interact, with a virus or viral protein
Resource: http://phipster.org/

Genes (52):
- ABL1 (ABL proto-oncogene 1, non-receptor tyrosine kinase)
- TERF1 (telomeric repeat binding factor 1)
- TK1 (thymidine kinase 1)
- EZR (ezrin)
- ATM (ATM serine/threonine kinase)
- SQSTM1 (sequestosome 1)
- VCP (valosin containing protein)
- CFTR (CF transmembrane conductance regulator)
- CD8A (CD8 subunit alpha)
- CSNK2A1 (casein kinase 2 alpha 1)
- CDK2 (cyclin dependent kinase 2)
- SFN (stratifin)
- TUBB (tubulin beta class I)
- PRSS1 (serine protease 1)
- YWHAZ (tyrosine 3-monooxygenase/tryptophan 5-monooxygenase activation protein zeta)
- CALR (calreticulin)
- CTNNB1 (catenin beta 1)
- HSPA4 (heat shock protein family A (Hsp70) member 4)
- BRCA1 (BRCA1 DNA repair associated)
- TAP2 (transporter 2, ATP binding cassette subfamily B member)
- EGFR (epidermal growth factor receptor)
- LILRB1 (leukocyte immunoglobulin like receptor B1)
- PLEC (plectin)
- YWHAB (tyrosine 3-monooxygenase/tryptophan 5-monooxygenase activation protein beta)
- ESR1 (estrogen receptor 1)
- TRIB3 (tribbles pseudokinase 3)
- PAICS (phosphoribosylaminoimidazole carboxylase and phosphoribosylaminoimidazolesuccinocarboxamide synthase)
- F2 (coagulation factor II, thrombin)
- YWHAE (tyrosine 3-monooxygenase/tryptophan 5-monooxygenase activation protein epsilon)
- NPM1 (nucleophosmin 1)
- ELAVL1 (ELAV like RNA binding protein 1)
- TRAF2 (TNF receptor associated factor 2)
- GRB2 (growth factor receptor bound protein 2)
- YWHAH (tyrosine 3-monooxygenase/tryptophan 5-monooxygenase activation protein eta)
- AP2A1 (adaptor related protein complex 2 subunit alpha 1)
- VCAM1 (vascular cell adhesion molecule 1)
- YWHAQ (tyrosine 3-monooxygenase/tryptophan 5-monooxygenase activation protein theta)
- CUL3 (cullin 3)
- EP300 (EP300 lysine acetyltransferase)
- BAG3 (BAG cochaperone 3)
- TERF2 (telomeric repeat binding factor 2)
- SRC (SRC proto-oncogene, non-receptor tyrosine kinase)
- STAT1 (signal transducer and activator of transcription 1)
- YWHAG (tyrosine 3-monooxygenase/tryptophan 5-monooxygenase activation protein gamma)
- STAT3 (signal transducer and activator of transcription 3)
- TP53 (tumor protein p53)
- FN1 (fibronectin 1)
- CBX5 (chromobox 5)
- HSP90AB1 (heat shock protein 90 alpha family class B member 1)
- SUMO2 (small ubiquitin like modifier 2)
- HSP90AA1 (heat shock protein 90 alpha family class A member 1)
- CUL1 (cullin 1)
